# hepatitis B

Organism: Saccharomyces cerevisiae S288C
Source: Alliance of Genome Resources disease annotations
Evidence codes: IEA electronic annotation

A viral hepatitis that results in inflammation located in liver, has material basis in Hepatitis B virus (Orthohepadnavirus hominoidei), which is transmitted by sexual contact, blood transfusions, or fomites like needles or syringes. The infection has symptom fever, fatigue, loss of appetite, nausea, vomiting, abdominal pain, clay-colored bowel movements, joint pain, and jaundice.

Associated genes (8):
- ALT1 (alanine transaminase ALT1): marker via orthology, IEA based on GPT (Hsa)
- ALT2 (alanine transaminase ALT2): marker via orthology, IEA based on GPT (Hsa)
- BNA2 (dioxygenase BNA2): marker via orthology, IEA based on IDO1 (Hsa)
- EST2 (telomerase reverse transcriptase): implicated via orthology, IEA based on TERT (Hsa)
- IKS1 (protein kinase IKS1): implicated via orthology, IEA based on EIF2AK2 (Hsa)
- MET12 (methylenetetrahydrofolate reductase (NAD(P)H) MET12): implicated via orthology, IEA based on MTHFR (Hsa)
- MET13 (methylenetetrahydrofolate reductase (NAD(P)H) MET13): implicated via orthology, IEA based on MTHFR (Hsa)
- SNU114 (U5 snRNP GTPase SNU114): implicated via orthology, IEA based on EFTUD2 (Hsa)

Identifier: DOID:2043
Synonyms: hepatitis B infection; hepatitis B virus infection
Parent terms: is a Hepadnaviridae Infections; is a Human Viral Hepatitis
